Gene set: GOBP_RESPONSE_TO_UV_C
Species: Homo sapiens
Database: MSigDB 2026.2.Hs, GO biological process
Description: response to UV-C
Exact source: GO:0010225

Members (10):
WRN POLH BAK1 BCL3 YY1 MAP3K4 ST20 DCUN1D3 MDM2 ERCC5
